GO term: cardiogenic plate morphogenesis
Species: Danio rerio
Database: Gene Ontology annotations
Description: The process in which the anatomical structures of the cardiogenic plate are generated and organized. The cardiogenic plate is the first recognizable structure derived from the heart field.
Identifier: GO:0003142
Synonyms: cardiac crescent morphogenesis
Parent terms: is a anatomical structure morphogenesis; part of heart morphogenesis
Aspect: biological process
Evidence codes: IMP mutant phenotype

Genes annotated directly (1):
- hand2 (heart and neural crest derivatives expressed 2): acts upstream of or within, IMP PMID:10821756
